Organism: Homo sapiens
Source: ChEA3 tissue library, breast
Content: genes co-expressed with the factor in samples of this tissue

Co-expressed genes (300):
VPS33A, GAGE10, C11orf97, GAGE13, PCDHB17P, PRLR, SOWAHA, CT45A3, CHST9, LRRN3, PCDHB13, HFE, RTP1, PGCKA1, ACOT4, KCNK2, GAGE12F, GAGE12G, MYORG, ABCC6P1, PCDHGA1, PCDHA1, ERVV-2, POU6F2, PKD1L1,
PLCXD1, DAB1, RAB3B, PCDHA3, PCDHB8, PGR, GAGE2A, PCDHA5, DLG2, ZNF844, FOXRED1, AS3MT, GAGE1, SLC16A10, NR5A2, SERPINA6, OLFML3, PPP4R4, MPP7, ACOT6, ARL11, C5AR2, GAGE2E, TP53I3, TMEM169,
TIRAP, SLC12A3, RP11-53M11.5, ASRGL1, HIF1AN, DSCAML1, CCDC30, CFAP263, PAX2, BKGD, TRIM71, MPP2, ACBD7, FMN1, OLFM1, DNAL1, KATNAL2, ATP6V0A2, RP11-1016B18.1, HYKK, LRRC37A9P, MORN3, LRRC36, ECT2, GALR1,
LRTOMT, RP11-169L17.3, AGR2, RP11-74M13.4, SSBP2, ZNF716, CYB5R5, TEKT1, WWC3, SPINK14, RAD51D, ZNHIT3, MCF2L2, PTGR2, GOLGA6L22, CDH7, MANSC1, ACSL6, CA5A, LRRIQ4, ZNF554, GPC3, NPEPPS, WFDC8, CHAF1B,
SUOX, LRRC57, RP11-111M22.2, LMLN, ZNF329, ZNF556, BMPR1A, CDC20B, BCAS4, GGT6, ALG9, PAAF1, ZNF321P, MTCO1P25, DTWD2, SLC26A8, TCTN1, EFCAB11, IDO2, PNLIPRP1, OR7D2, CFAP141, SEC14L6, NPFFR1, OLA1P3,
CACNB4, TOGARAM2, ZKSCAN3, TMEM236, MAS1, C17orf75, ZNF639, RP11-308D16.2, HNF1B, FOXL2NB, PCDHGA6, ALDH6A1, RP5-1000K24.2, WNT8B, ZNF445, AC098592.6, CFAP221, TMEM116, DDX19A, STX3, ZNF665, PTGER3, POU5F2, HELB, ZFR2,
CTB-147C22.3, ZFAND4, PPP5D1P, FBXW12, MICB, PIGX, CHRNA5, MGAT3, DPY19L2P2, RP11-313J2.1, ZNF674, PIGW, ZDHHC8BP, SLC7A14, GNB4, HUNK, CCDC125, OAZ3, RP11-680E19.2, BNIP3P34, GSG1, VSIG10L, CTCFL, MISO1, SPA17,
NT5CP2, KIR3DX1, SLC47A1, SPRYD4, WDR31, TLCD2, PTGR1, VWC2, ACOT11, TMEM192, SDHC, IQCF3, PCDHA4, PXYLP1, ASB18, AC008072.1, STMND1, ALG11, MOBP, CDH8, C2orf81, C8orf34, ZNF345, CLNK, DPH6,
FYTTD1, TCTN2, VPS26B, DNAH9, IFT22, TMEM41A, RPUSD4, SAG, CHST6, KAZALD1, ZNF225, ZNF763, RP11-480I12.9, ZNF396, SLC4A5, ZNF774, DRAXIN, FAM153B, RASEF, KLRD1, RAD9B, KCNE1, HINFP, NMNAT1, CHP2,
ZNF383, ZNF440, SPEF2, ICE2, ZNF850, GTF2IP7, ZNF793, NANOG, ADAMTS20, TRPV3, ZNF519, TSPAN10, KCNV1, RP11-10O17.1, RP11-307A17.2, LRRTM4, TRAPPC4, GEMIN6, TNNC1, DHTKD1, RP11-444E17.6, LINC02898, KSR2, SLC25A34, AMZ1,
ATP10B, GADL1, UTS2B, AC156455.2, NOS1, HAP1, GFM1, AGBL1, TMEM52B, AKAP6, INO80C, TMEM182, MCCC1, GS1-345D13.1, FBXO48, RP5-1132H15.3, OPRD1, BSND, PREX2, RP11-231P20.2, XKR4, ZNF347, CHEK1, ATP1A4, CECR2,
SLC22A9, WTIP, DACT3, KCTD6, E2F5, ACOT1, NPAP1, GVQW1, CCDC38, RP11-339B9.1, CCDC158, HAVCR1, FITM2, RPAP1, AL365202.1, CTD-2311M21.2, ROCK1P1, KIAA1958, ZNF605, AC025335.1, NLRP12, SLC25A16, CCDC148, TPTE2P2, GLIPR1L2

Transcription factor: LIN28A (lin-28 RNA binding posttranscriptional regulator A)
